GO term: U1 snRNP
Species: Aspergillus nidulans FGSC A4
Database: Gene Ontology annotations
Description: A ribonucleoprotein complex that contains small nuclear RNA U1, a heptameric ring of Sm proteins, as well as several proteins that are unique to the U1 snRNP, most of which remain associated with the U1 snRNA both while the U1 snRNP is free or assembled into a series of spliceosomal complexes.
Identifier: GO:0005685
Synonyms: snRNP U1
Parent terms: is a spliceosomal snRNP complex
Aspect: cellular component
Evidence codes: IBA biological aspect of ancestor; IEA electronic annotation

Genes annotated directly: part of, IBA; IEA (8):
- ANIA_01776 (LUC7 domain-containing protein)
- ANIA_01495 (putative small nuclear ribonucleoprotein SmG)
- ANIA_01635 (putative mRNA splicing protein (Prp39))
- ANIA_10966 (small nuclear ribonucleoprotein F)
- AN1951
- ANIA_01802 (mRNA splicing protein SMD2)
- ANIA_02007 (putative small nuclear ribonucleoprotein SmD3)
- ANIA_06735 (mRNA splicing protein SME1)

Genes annotated directly: part of, IBA (7):
- ANIA_00109 (uncharacterized protein)
- ANIA_02105 (mRNA splicing protein SMD1)
- ANIA_05779 (U2 snRNP complex subunit MSL1)
- ANIA_06903 (U1 small nuclear ribonucleoprotein 70 kDa)
- ANIA_01249 (snoRNA-splicing protein PRP40)
- ANIA_10257 (telomere maintenance protein PBP2)
- ANIA_10561 (small nuclear ribonucleoprotein-associated protein)
